Organism: Homo sapiens
Source: ChEA3, GTEx co-expression library
Content: the 300 genes whose expression follows the factor's most closely across GTEx samples

Co-expressed genes (300):
ZCCHC12, RXFP2, COL25A1, WIF1, C22orf42, ILDR2, UNC5D, FEZF1, BSCL2, NUDT11, MORF4L1, SDK2, STK32A, ENPP5, CCDC181, PNMA5, HYDIN, RAX, PNMA6F, LIN28B, TSPYL5, MEIOSIN, MEIOB, TEX101, FMR1NB,
SSX3, SYCP1, RBMXL3, DMRTC2, SYCP3, MAGEC2, ASZ1, PASD1, DNALI1, GABRG3, TOPAZ1, GRIK3, SMC1B, MAGEA4, DCAF4L2, PRR23A, DAZL, LINC01019, SPO11, ANHX, ACTL8, CALCR, TSPYL6, SLC9C2, DIRAS3,
CCDC172, HENMT1, MAGEC1, PRR23B, CTCFL, PRDM9, SUPT5H, PRAME, IFT88, RNF17, DDX25, ZCWPW1, DMRT1, PAGE1, C5orf47, MAGEB6, FBXO15, MAJIN, TERB1, TDRG1, TRIM71, DDX24, MAGEA3, TFDP3, C18orf63,
DCAF4L1, MAGEB2, ANKRD30BL, DPEP3, TEX26, NPAP1, MOV10L1, STAG3, ESX1, TRIM60, DZIP3, TDRD5, PAGE5, FKBP6, VCX3A, ZNF541, TEX14, CRYGC, CETN3, PRRC2A, TAF7L, BSX, MSI1, ANKRD42, KDM1A,
STK31, RBM46, TDRD12, BRD8, CCNB3, PPP4R3C, GSX1, MAGEA1, TUBB4B, KLHL12, DBF4B, HORMAD2, DMRTB1, FAM133A, FOXR1, RTL9, CCDC157, RAD51AP2, SYCE1, CCDC73, LUZP4, WNK3, PIWIL2, HORMAD1, DDX4,
SRSF12, TMX4, CCDC74B, FEZF1-AS1, LINC01206, MAGEA6, SLC25A31, EDN3, FANK1, PRR19, TDRD1, TSNAXIP1, RAD17, MAGEB10, MORC1, LINC02116, MAGEB1, KCNMA1-AS1, CMTR1, HERC5, HLTF, TEX19, LINC01833, SAGE1, KLHDC9,
SPACA9, CITED1, HMGN5, SYNGR4, TOMM34, TSPY2, EID3, EIF4G3, GSTM3, KASH5, ISYNA1, UBE2N, PRDM7, ADAD2, CHODL, EZHIP, ANKRD31, FBXO47, CCDC74A, RBMXL2, TRPC5OS, DPCD, DEFB123, IFT122, GGA1,
KIF24, SCAND3, TCAM1P, PSMA8, SPAG6, TKTL1, HSPA4L, RADX, OSCP1, ZNF729, LRRC27, ANKRD45, FOXR2, MAGEB4, HSF2BP, SPATA33, KCTD19, CFAP46, SEPTIN14, LINC01838, ZFHX2, KRABD1, GPR137, SPATA22, DHX30,
EXD1, NUDT10, PDXK, MAGEA10, STK33, CHEK2P2, RFX4, TEX30, CST9L, ARMC3, LINC00564, ZNF711, SLF2, FAM9A, TTC21A, DPY19L2P2, CFAP99, CCDC40, ZPBP2, ABCA17P, GUCA1A, FATE1, MDH1B, C19orf84, DRC1,
IHO1, SAMD15, COX8C, LINC00661, TESMIN, ZNF560, CENPS, REDIC1, DCAF8L1, FAR2P1, PAGE2, PNMA6E, LRTOMT, ODAD4, VCX2, NEK4, BTBD18, GDPD4, SRPK2, COX6B2, CCDC158, SLC25A3P1, LINC01606, NUP188, LINC02125,
GDF9, LINC00837, GLB1L, CFAP57, LINC00567, DNAJC5G, FBRS, MAGEA11, REEP6, DCAF12L1, FAM181A, WDR62, MORN2, SRRM2-AS1, ZNF473, MAEL, KIF9, LRRC37A6P, TUBA3C, SPA17, TPRX1, MROH8, CCDC34, PCSK4, LINC01015,
MAGEB3, DNAI7, RBM44, KDM5B, PIWIL1, MEX3B, DSCR8, ZMYND12, IQCE, NUP210L, SSX1, EXTL3-AS1, MARCHF11, COPRS, SUGP2, DRC10, RAD9B, SYCE3, MEIOC, UBE2S, PIERCE1, DRC2, LINC02076, AURKC, SHCBP1L

Transcription factor: NKX24
